Organism: Homo sapiens
Source: Harmonizome dataset WikiPathways Pathways 2024
Set type: pathway
Association: protein-pathway associations from curated pathways
Measurement: association by literature curation

Genes (14):
- AMH (anti-Mullerian hormone)
- DHH (desert hedgehog signaling molecule)
- DMRT1 (doublesex and mab-3 related transcription factor 1)
- FGF9 (fibroblast growth factor 9)
- FOXL2 (forkhead box L2)
- GATA4 (GATA binding protein 4)
- NR5A1 (nuclear receptor subfamily 5 group A member 1)
- PTGDS (prostaglandin D2 synthase)
- RSPO1 (R-spondin 1)
- SOX8 (SRY-box transcription factor 8)
- SOX9 (SRY-box transcription factor 9)
- SRY (sex determining region Y)
- WNT4 (Wnt family member 4)
- WT1 (WT1 transcription factor)

Set: Somatic sex determination
The determination of sex and sexual phenotypes in an organism's soma. (Gene Ontology, GO_0018993)
Link: https://www.wikipathways.org/pathways/WP4814.html
